Organism: Rattus norvegicus
Source: miEAA, GO Annotations indirect mature

microRNAs (1):
rno-miR-30a-5p

microRNA set: phosphatidylcholine transfer activity (GO:0120019)
